Relations of Homo sapiens UBE2L6 in MSigDB transcription factor motif sets, through Pathway Commons

UBE2L6 has its expression controlled by IRF1; TCF3.